Organism: Homo sapiens
Source: miEAA, NPInter mature

microRNAs (18):
hsa-miR-15b-5p, hsa-miR-16-2-3p, hsa-miR-185-3p, hsa-miR-1909-3p, hsa-miR-195-3p, hsa-miR-214-3p, hsa-miR-2276-3p, hsa-miR-361-3p, hsa-miR-4283, hsa-miR-4284, hsa-miR-518e-3p, hsa-miR-520d-3p, hsa-miR-524-3p, hsa-miR-548u, hsa-miR-548v, hsa-miR-556-3p, hsa-miR-605-5p, hsa-miR-616-3p

microRNA set: RAE1
